Organism: Homo sapiens
Source: ChEA3 tissue library, heart
Content: genes co-expressed with the factor in samples of this tissue

Co-expressed genes (300):
LRRC45, INO80B, ZNF777, NAA80, ZDHHC1, ZNF517, VPS37D, RFXANK, ZNF653, TBC1D10B, FBF1, TRMT2A, TAB1, ZNF696, GPX4, TSNARE1, BAP1, MTHFSD, USP20, SGSM3, SNAPC4, JMJD4, SCNN1D, TMEM222, CCDC22,
ZBTB17, LAMTOR2, TMED1, TCEA2, INPPL1, POLL, COPE, RNF31, SHARPIN, EVI5L, PPP6R2, NCAPH2, TFPT, STRA13, HEXIM2, RHBDD3, INPP5E, PPOX, XAB2, GPS1, IFT27, BRF1, TMEM234, PRDX5, WDR25,
YJU2, IL17RC, FKBP8, STK32C, ATAD3A, ENKD1, CCDC167, TBC1D13, RABEP2, RECQL5, CIAO3, TYSND1, CCDC61, PCYT2, STARD3, PMM1, TMEM129, MLST8, ZFYVE21, ZNF775, SCRIB, DCPS, KATNB1, DPH7, CCDC102A,
ZFPL1, NELFB, UROD, NDOR1, ADCK2, CD81, FARSA, GUK1, PGLS, POLM, ZNF276, PEX11G, MON1A, CASTOR1, ARMC7, NOC4L, PPAN, MUS81, SBF1, ANO8, CLASRP, ANKRD13B, HAGHL, SCAF1, VPS16,
PEX10, INTS9, GET3, NTHL1, NPEPL1, LRRC27, KAT5, DEAF1, INO80E, AAMP, UBE2M, GCHFR, ZNF707, GRB2, PCIF1, STK11IP, TMEM219, NECAB3, PLA2G4B, MED24, RAB11FIP3, DDRGK1, PSMB7, MARK2, PQBP1,
LRRC23, BRAT1, SHB, PRCC, TYK2, HSPBP1, PPP2R1A, CXXC1, BAD, VILL, CCDC124, STX4, VASP, RBM42, RTEL1, EBF4, ACBD4, ATP5MF-PTCD1, P4HTM, RUSF1, ZNF692, KHK, DMAP1, ST6GALNAC4, TBL3,
CMTR1, LHPP, HMG20B, CNTROB, MBD1, ZFAND2B, RHPN1, SPAG7, UBTF, FAAP100, LMF2, TRPC4AP, HEXD, UCK1, PPIL2, LRRC14, FCSK, COG4, PAF1, DUS3L, PLCD1, HTRA2, PSMC4, HDAC10, CTBP1,
ELAC2, KIF7, PRMT1, PHRF1, TUFM, SPIN2B, GNB2, CIC, RNF25, EIPR1, IFT140, SCAMP3, NPHP4, TBC1D10C, TMEM39B, ACTR1A, SAT2, MIB2, SIN3B, NOP10, TMEM8B, E4F1, TOP3B, LRWD1, PIGQ,
TMEM175, BAK1, CTDSP1, LIPT2, INTS1, CHCHD6, COASY, PLEKHH3, C11orf68, RNF167, RFX1, PSME1, NADK, ZNF76, HSD17B1, ANKRD54, SCO2, DUS1L, ACY1, CHST10, KLHDC9, QARS, SNRPD2, MAD1L1, DALRD3,
TBC1D10A, GPSM1, SNX17, SLC2A4RG, SGF29, AUP1, ZNF212, GALK1, TBC1D22B, SH3GLB2, NAT9, CTNNBL1, PTPN23, TMEM94, ACP2, OSBPL5, MAP3K10, FGD1, PITPNM1, LZTR1, RAB40C, ZNF213, DHX30, FUZ, POMGNT1,
RTF2, ARMC6, ZNF346, ZDHHC12, ELL, AKAP8L, SZRD1, ARPC5L, ZCWPW1, PIH1D1, ATG2A, ZNF576, IMP4, IFFO1, TTC38, OXLD1, DBNL, SHLD1, VPS26B, THOP1, IL11RA, SNX15, PTDSS2, B4GALT7, RTN2,
DAZAP1, ESS2, SPPL2B, GAMT, PYCR2, PPP1R26, AP2A2, HPS1, HYI, ATG4B, RFNG, CUEDC2, ADCK5, PPP6R1, MAP2K2, GAK, GIT1, TAF6L, ARHGEF1, ERAL1, MLLT1, SMYD5, TSPAN17, ZNF18, MEGF8

Transcription factor: ZNF446 (zinc finger protein 446)
